Organism: Homo sapiens
Source: DisGeNET, all sources
Class: Neoplastic Process

Score below 0.1, mostly text-mined (7):
- MDM2 (MDM2 proto-oncogene)
- CDK4 (cyclin dependent kinase 4)
- GNAS (GNAS complex locus)
- IGF1 (insulin like growth factor 1)
- IGF2 (insulin like growth factor 2)
- IMP3 (IMP U3 small nucleolar ribonucleoprotein 3)
- MIR148B (microRNA 148b)

Disease: Parosteal Osteosarcoma
UMLS: C0206642
